# dendritic cell antigen processing and presentation

Organism: Mus musculus
Source: Gene Ontology annotations
Aspect: biological process
Evidence codes: IDA direct assay; IMP mutant phenotype

The process in which a dendritic cell expresses antigen (peptide or lipid) on its cell surface in association with an MHC protein complex.

Genes annotated directly (3):
- Fcgr4 (Fc receptor, IgG, low affinity IV): involved in, IMP PMID:28389502
- Mpeg1 (macrophage expressed gene 1): involved in, IDA PMID:37347855
- Washc1 (WASH complex subunit 1): involved in, IMP PMID:24886983

Further genes annotated to more specific terms (4):
Clec4a1 Clec4a2 Clec4a3 Clec4a4

Identifier: GO:0002468
Parent terms: is a antigen processing and presentation
Child terms with annotated genes: plasmacytoid dendritic cell antigen processing and presentation (4)
